CBF1 (Cbf1p)
Saccharomyces cerevisiae, ChIP-Atlas target genes

Method: ChIP-seq peaks within 1 kb of the transcription start site, averaged over public experiments; at most 1,000 genes are listed

Genes ranked by mean peak score (1000):
MET6 IES5 SUL2 GEP5 PCS60 STE20 SHU1 MRP4 HIR2 CKB2 YNL277W-A MET2 NUP1 KTR1 THI74 GPI19 HSV2 AZR1 YPL068C RGL1 PSR1 DRS1 COX17 SMT3 SDH7
GNP1 NCE103 IDH1 PUT3 HCS1 ATP7 RSP5 DSE1 POP1 ADE12 YNL095C APP1 UTP5 NCB2 SPO23 ARO4 SOH1 SCS3 MET13 SLS1 RRN5 PUT1 YGR050C SCM4 YFR018C
FAB1 VAR1 SPC25 ISC1 AFG3 YCL042W PDI1 GLK1 LAC1 CAP1 YLL056C YCT1 SPT6 DAM1 YPT7 YOL155W-A SET2 FPS1 ERG20 YNG2 GAR1 SMX2 LPD1 GNA1 YHR033W
MRS3 YMR253C GFD1 COX7 WSC2 POP3 HCH1 SWI4 LSM4 YDR114C PDS1 MET5 IML1 TRA1 SFB3 YER138W-A MET17 USO1 RAD59 BRE5 YML119W NDI1 SWE1 MNN5 YDJ1
MTQ1 YOR376W-A CYS3 RAD51 PUP3 DMC1 AIM11 DOP1 PST1 CDC34 YCH1 PCT1 ADE3 GLE2 MET10 SAH1 HOG1 ERG28 UTP8 SYF2 POP6 NAG1 IMO32 GSC2 YNG1
CYT1 CYC1 SPE2 DDR2 RPN4 STH1 RRT14 MAK16 DRS2 MET1 BET3 SFC1 RPL43B RPL37A FLC1 QCR6 PHO4 YCR087C-A ABP1 LSB6 GSH1 YCK1 SPL2 ARO9 PYC1
PUS2 PAN1 YOS1 RPS24A VTC3 CTF19 PDR15 FLC2 ACS1 BRE1 VAN1 YAH1 RPL36B REG2 REB1 YBR090C TIM12 POL30 NHP6B SDS22 DPH2 ACP1 YAP5 MET28 CIS3
DMO1 JHD2 ATP2 TDH2 MET3 GTO1 CYS4 UBC6 PRS2 HOM6 PEX2 CBP1 UBC8 UBC4 UBC12 UBC11 RMD6 PUT7 YLR278C PFK26 MOB1 RPS21A HUB1 ABZ1 ATP3
IDH2 BAG7 OYE3 DAP1 ULP2 BCY1 YEL025C RIP1 NCA3 ASF1 YGR079W PEX8 PAC10 GTA1 IES6 MET4 LEU4 YHR213W-B YHR213W-A YHR213W YAR064W SMI1 BNS1 SAM35 KSP1
BNA3 SPR6 BOI2 TYE7 YJR115W RSM7 GID11 STM1 YRR1 DDP1 RVB2 ENV7 SER33 PKH2 IZH4 RIB5 MET14 SNC2 PDR10 EPL1 BUD27 GLY1 ERG25 IDP2 SAM3
SAM2 SAM1 LPP1 CBF1 SIS2 AIM29 SNA3 INO1 DAS1 TFC3 NUP60 YIR018C-A PLB3 HTZ1 ECM15 OSH7 MET22 VTC4 GIT1 ERG26 EFM5 RVB1 HST4 PGC1 HRR25
CKI1 ADK1 CAB1 APA2 NAB3 GUP2 COA2 YCL001W-B FCY22 PRE3 AVT1 DEP1 HIS1 IRC22 SPT16 ZEO1 SHR5 MDY2 RPP2B YDR061W GAL2 YIL046W-A SYG1 MET30 CWC23
RTG2 MET32 CHL4 VHS3 MSH3 CDC39 VPS33 SRP14 ALG6 KGD4 PSK1 LDS1 TRM3 ATG20 YML018C PSP2 ASP3-4 ASP3-3 ASP3-2 ASP3-1 ADH3 SNF11 IPT1 ICY1 YLR162W
YLR161W YLR159W YLR156W RRT15 YJR146W RPS4A HMS2 MBF1 BUD7 LSB5 GRX1 PDR8 BOP2 PSE1 CMC4 YHR214W YAR066W RPS3 RHO5 RPC17 RPL16B RPL11A PRE2 PGK1 ADP1
YDR042C NRG1 BRN1 BNA4 LOC1 CTK1 YVC1 TCB1 YDL022C-A GPD1 DIA3 TIP1 NRG2 WTM1 PRM5 HIS5 NNK1 EBP2 RHO3 HSH49 GDH3 CLD1 LLP1 COX4 SUR2
MHR1 DOM34 HOI1 BOI1 YNR014W PHO91 CIT3 YER053C-A PIC2 RRN3 PCL5 EST1 HFI1 PUP2 ENO2 ENO1 YDL241W AVT7 AIM19 MUP3 CBP2 RIA1 YBL036C EMC5 YPK1
SCH9 GEP4 SEC62 NOG1 EEB1 THO1 GPP2 HRI1 SUR1 LCL1 RAD16 CYC8 ATM1 GDH2 YIR042C TPM1 EOS1 YHR112C APE4 ZWF1 YOR302W RAX1 CPA1 RIM15 HAC1
PDR16 ELA1 MAK32 YCL001W-A YGR016W PTC1 CPP1 MNN2 NOT5 YKL068W-A GIS1 NOP13 SSA1 ERD2 EFB1 NUT2 MET16 JIP5 TOP3 SDS23 YPR196W SSY5 FBP26 MSN2 CCS1
GEP7 RRP6 QCR10 LEU5 PHO84 GTR1 SIP5 RIM11 GLN1 VTC1 TDA2 PNG1 ERI1 SBE22 VTI1 CIK1 YFH1 RNH201 LAT1 ATF1 ADH5 YDR169C-A STB3 SES1 ATG31
OLE1 BMH1 MRP2 RPS21B LCB3 MSW1 CIA1 HRB1 RPL34A PET117 HMF1 NPP2 CSL4 YDR246W-A VHS1 TRS23 SRB2 NCP1 PDR5 YHR214C-D YAR068W YGR146C-A NAT2 ECL1 MRP7
SKY1 GUA1 RPI1 PRS4 QRI7 YGL041C-B HEM2 PHO81 NTO1 RAD55 PPX1 RPN6 PTK2 PMT1 APS2 MNN9 YGR127W YJL118W PHO86 KTI12 THP2 MTG2 CDC23 UTP10 PHO8
KRE2 CWC21 YPR158W-A YOR142W-A YOL103W-A YMR051C YML045W-A YLR256W-A YGR161C-C YGR038C-A YER160C YER159C-A YDR316W-A YDR098C-A YBR012W-A HXT2 YPL257W-A YLR157C-A YER137C-A YDR365W-A YDR261C-C WHI4 YPR158C-C YML040W YLR227W-A
YJR026W PPH3 RAP1 ZAP1 TIM54 YBR287W YHR214C-C YHR214C-B HOM3 SNF4 YDL177C EAF6 AIM24 URA10 HXK1 YAT1 TAF4 SER1 RPS30B FYV12 PGA2 LSM7 ALF1 YGR161W-C RTS3
LTO1 ATX1 APT2 VIP1 UTP21 UTP13 PHM6 YHR175W-A FMO1 SEC61 SPO24 YNL042W-B YER186C YBL028C RPL19B UME6 MSS4 YIP3 YLR108C AHP1 YPR063C ROX1 MNN1 TAF5 YGR201C
ELP2 SLD2 YGR027W-A TRM5 YPR137C-A YJR027W YAR010C SKG1 SIR1 YPL257W-B YLR157C-B YER138C CTR2 VPH1 FSF1 ACH1 PFK27 MED7 HRT1 TFA1 MAE1 RRB1 JLP2 YDR261C-D UBP11
BAS1 UTP6 HUL5 GPI10 YMR196W ARR3 ARR2 ARR1 YOR316C-A COT1 YLR159C-A YLR157C-C YLR156C-A YLR154C-H FOX2 SCO2 TRP1 SOK1 YJR028W MET8 YPR137C-B YNL054W-A RPA135 RGC1 REC114
CWH41 NBP35 LIF1 SEC31 ASF2 YOR365C SCP1 RAD17 YJL052C-A TDH1 ECM1 BDH1 YLR227W-B YGR038C-B YOL103W-B YML039W AHA1 YDR034C-D FBP1 NAR1 GDE1 YJR029W YGR027W-B YDR034C-C YPL038W-A
MET31 EGD1 CIT1 YOR192C-B YPL152W-A RRD2 RAD53 YMR050C FBA1 YOR289W MPD1 PHO89 GSY2 KEL2 RTC6 GIC2 STE7 SLC1 LHP1 DHH1 IGO2 ECM14 YLR410W-B YLR410W-A YGR161W-B
YFL002W-A YCL019W TDA1 HAS1 PHO80 GDH1 LYS1 YLR035C-A HTB2 HTB1 HTA2 HIS7 HAP4 MEC1 HSL7 CKS1 VTC2 SNU56 AMD2 YGR240C-A PFK1 PAN6 NDC80 YOL164W-A AAD15
URE2 YPL264C YGR161W-A YFL002W-B YDR210W-B YCL020W YDR261W-A YLR342W-A GAS2 ISF1 WWM1 COS7 CDC4 AUA1 PTA1 ERV46 MF(ALPHA)2 YGR161C-D GRX2 EMI1 OST4 BSC1 RSM26 AIM25 YDR365W-B
YCK3 GLO3 YOR142W-B YDL218W YAP1 ERG6 SWC7 IKI3 YER079W YER078W-A AIM9 YLR154C-G VAC14 YBR012W-B TAL1 YPR158W-B SQS1 ATG4 VFA1 SAK1 SMC5 TPO2 CBF2 MFG1 LAP3
RPL14B IRC23 YDR098C-B YGL138C SEC27 YML045W YDR316W-B ICP55 NDJ1 YME1 EAF3 YKE4 ATG45 TIM44 PHO12 PHO11 TIM17 YOR192C-A PEX27 SRX1 MDH2 MDH1 HOT13 RPE1 RCF2
ARE2 YOR292C RPS10A ESF1 RPC11 HEM13 WHI2 YDR261W-B YAP6 SWM1 VMA6 RPL6B YDR262W RPL13A CYC3 DLD3 TFA2 KTR2 TAX4 VTH2 VTH1 RPN3 SEN15 FET3 TAM41
RME1 COS3 COS2 DAN1 VPS71 PMT6 HXT7 HXT6 HSU1 GTT2 YPR158C-D SCW4 GSY1 YPT1 TUB4 TUB3 TUB2 TUB1 COG2 IRC7 POL31 PMT3 LSO1 RPS16B RGA2
LSM6 GCD6 COS5 MIG1 CIT2 SRM1 MRK1 SKS1 RMI1 YDR210W-A RIM9 ARG7 AEP1 RPL39 YER189W YBL111C CRF1 KCS1 YNL054W-B YHR218W YHL049C YPR170W-B BSP1 ATG32 PBI2
ANB1 ORC5 NRS1 FRE4 YML054C-A MRX19 YCR095W-A OCA4 LYS20 STR3 MND1 GPD2 PUT4 YML133C TAT1 POR1 YPR172W YFL051C FYV10 FMC1 YBR071W ALG14 PDC6 YLL066C YPR202W
YFL064C OAZ1 KTR6 SFP1 DUS3 YRF1-4 FAS1 YIH1 TAH1 PWP2 PHO87 SEC4 YRF1-8 YRF1-7 YRF1-6 YRF1-5 YRF1-3 YRF1-1 YLR464W YEL076C-A MSM1 OST6 HST3 AHC1 GFD2
YPR203W YHL050C YFL065C SPA2 HIF1 YRF1-2 YHR219W YBR196C-B YBR196C-A PGI1 UIP3 ERV15 EMP24 ILV3 ESS1 KNH1 YHR214C-E THP3 MSF1 MCM16 MUM2 MRPS28 PYK2 YPR1 MOR1
KEI1 YIL055C YIL054W GPP1 VHR1 RGI2 CYB2 PSP1 TIS11 RKM5 SOL1 YEF3 NAT4 MOT3 RPL5 COX11 RHB1 ALD4 YEL075C UPS2 APS1 SPG3 SPO14 DID2 DAL80
CDC19 SWT21 LEU2 IMD2 FLO10 RAD34 OMS1 IPK1 DUS4 BIO2 DML1 INA22 AMN1 PTH2 PTC3 SGN1 YFL068W YER190C-B KEL3 FUM1 HIS2 YHB1 SOF1 PRP19 ENT4
